ZNF226 (zinc finger protein 226)
Homo sapiens, ChEA3 tissue library, fibroblast

Content: genes co-expressed with the factor in samples of this tissue

Co-expressed genes (300):
AKIP1 STMP1 SEC22A RPS27L ISCA1 ZNF835 DNAJC19 NPHP1 SRP14 SEM1 CRIPT HIKESHI NUDCD2 MPLKIP ATP5MC3 LAIR1 MRPL42 C14orf119 SKP1 COX5B KGD4 ACOT13 TAF12 COA3 NDUFB1
SPCS1 RTCA GEMIN7 UQCC5 MRPL13 NCKAP1L PTRHD1 SELENOK RBIS COX16 PSMG4 SMIM7 SLC24A4 EFCAB12 ANAPC16 TTI2 SUMO1 TXN TXNDC17 VPS29 DERL2 UFM1 IER3IP1 PIGP USE1
ST8SIA1 TVP23C SERF1A NBDY SOD1 NDUFB6 DHRS1 COX6C TSPAN10 TMA7 EMC3 NDUFA5 SDHAF2 PSMA2 GTF2IRD2 ATP5MJ HSBP1 C1D SLC25A53 HYPK MRPS14 DNAL1 COXFA4 TMEM242 CISD1
RPLP0P2 PFDN4 CWC15 ZNF557 UQCRQ MRPL50 SELENOT GPR137C ZFR2 YIPF4 MGST3 SUMO2 AIG1 UQCR11 PSPN SAP18 RBX1 C15orf61 ANKRD30B ARLN TMEM258 ODAD1 ARL3 MARCKSL1P2 OR51E2
AC098614.2 LYRM4 MRPL57 APOOL POLR2K VCF2 SVIP NOX5 ZNF781 TMEM14A REEP5 RAMAC MRPS21 SEC22B TOMM5 BRIX1 CCL16 ELOC ZNF277 KCP TMBIM4 RP11-722G7.1 UQCR10 MRPS17P1 PSENEN
COX7B POLR2J FKBP3 CHURC1 SMIM26 POMP HMOX2 PIN4 ATP5PD COX20 C1orf52 CTC-487M23.8 SERF2 CAPZA2 TBC1D7 ELAPOR1 ERVK3-1 C20orf144 CISD2 SENP5 BLOC1S1 ADI1 TRUB2 SNRPB2 ADGRD2
NTPCR AC027612.6 CEP43 SLC1A6 SS18L2 HDDC3 LSM6 ANKRD62 CCDC24 TRIM7 TUBD1 ERG28 MRPL40 LSM3 SHF PEX2 SLC28A2 FBXO22 ARGFXP1 VMA12 LASP1NB USP8 SPAG7 NUGGC GTF2H5
BID COMMD6 ZNF3 PAFAH1B2 ACYP2 H4C1 NABP1 TIMM9 FRG1HP COPS8 SULT1C2 ZCCHC9 NDUFA6 CHMP5 ADGRF1 COX7A2 ACOXL UQCC3 TCF23 STRN3 UQCRFS1 POLR2L ZNF442 SDHAF4 CD6
BLTP3A POLE4 SLC16A10 GSTO2 DNAJC15 FAM162A SRARP TMEM35B MCMDC2 DHRSX CMC1 H2BC3 VAPA RP11-345J4.5 ZNF556 NDUFC1 CCN6 SPCS2 NDUFB4 MNAT1 SIRT5 MRPS17 RPA3 NDUFC2 SLITRK2
RABIF E2F3P2 DDX25 VTI1A MED6 C11orf58 COX17 U91328.2 MED28 COA8 DNAJC24 NDUFB3 MRPL22 TMEM120B H4C15 DIABLO DRC8 ARL6IP5 NKAP MKKS PLCD4 SCAND2P PTS NDUFA2 VPS50
CASKIN1 BCL10 DACT3 TMEM223 PCDHGB8P ERGIC2 SELENOH ATP5MG SNRPF RP11-333E13.4 BORCS8 PINLYP RP11-179A10.2 MDM4 UBE2B NDUFA9 RPL36AL OSBPL10 RPEL1 MGMT MTHFD2L SMIM30 BBIP1 PNPLA4 ATG5
ZNF382 ZBTB25 ISCA2 RP11-324H7.1 CETN2 LYRM7 PNRC2P1 TSLIG1 ZNF284 TMEM107 GET1 XTBD1 FAM229B MRPL17 COMMD1 PSMC2 SNRPG AP1S3 KIN HEMK1 GMFB ALG14 FSD2 LGR6 MOB4
